HX 630
Homo sapiens, Probes & Drugs

Targets (5):
- RARA (retinoic acid receptor alpha): biochemical pActivity 6.05
- RARB (retinoic acid receptor beta): biochemical pActivity 6.5
- RXRA (retinoid X receptor alpha): biochemical pActivity 6.05
- RXRB (retinoid X receptor beta): biochemical pActivity 6.4
- RXRG (retinoid X receptor gamma): biochemical pActivity 6.21
